Organism: Homo sapiens
Source: ChEA3 tissue library, pancreas
Content: genes co-expressed with the factor in samples of this tissue

Co-expressed genes (300):
RFX8, C1QTNF1, MGP, FCGR2C, TLR2, ADAP2, HSPA7, MLC1, MS4A7, HK3, CCDC80, STAB1, LYVE1, FOLR2, BGN, MS4A14, CITED1, HOXD10, DMP1, HRH2, PTPRE, CYTH4, CSF1R, GFAP, KATNBL1P5,
RP11-191A15.1, FMNL3, ANKK1, C1QA, SH3TC1, MRC2, SIGLEC1, C1QC, PLEKHO2, EDN2, VSIG4, FAM20A, TSC22D3, KRT17P1, ITGAM, LTBP2, CGB5, JAK3, MYO1F, A4GALT, OR4G3P, KRT16P6, CGB3, KRT14, MYL2,
FCGR3A, THEMIS2, VENTX, SORCS2, LPAR6, SPI1, GOLGA6L2, NCF4, LILRB2, MUC12, RP11-57A24.2, GS1-124K5.9, COL23A1, HLA-DPA1, LAIR1, KRT17P2, SCNN1B, FCGR1A, KIAA1755, HLA-DRB4, C1QB, PPFIBP1, MOB3A, CSF3R, C5AR1,
CTB-60B18.6, SCNN1G, CGB8, CGB2, NOD2, CFH, DSPP, APCDD1L, CLEC4G, HS3ST3A1, LAPTM5, KRT16, LRRC25, RP11-848G14.5, ROS1, POU2F2, GPR68, ZCCHC24, PLTP, MICAL2, C2, CMAHP, ALOX15B, LILRB3, IFI16,
IRAK3, PSTPIP1, ARRB2, TLL1, SIGLEC9, CGB7, CLEC4GP1, LCE3D, SLA, MAP3K6, AC255093.2, HLA-DPB1, P2RX7, CLCA2, PODNL1, MAP3K3, LSP1, ZNF415P1, TYROBP, MYO9B, KRT16P3, EEA1, MTCO3P5, NCKAP1L, FES,
MT1P3, SYNPO, P2RY6, DOK3, LILRB1, GFOD1, CAMK1D, RP11-539E17.3, GJA5, STK10, FMNL1, HCK, TFCP2L1, CD4, SLCO2B1, TNXA, ARHGAP9, ZEB2, LILRA6, CD84, CD34, RNF166, AC005086.3, SIRPB2, RP11-153M7.1,
RP11-807C20.2, ABLIM3, CIITA, GIMAP1, WAS, IZUMO4, TIPE3, NTN5, RGS12, IL10RA, HAVCR2, CNTLN, CARD8, CLEC7A, PIK3R5, RP13-347D8.1, CHST1, TAOK3, STING1, ABI3, MEF2C, PDPN, OVCH2, CEBPB, FERMT3,
CYTH1, NLRC3, SLIT2, IGLL5, NNMT, FGD2, GNA14, GNAI2, KRT6C, PARVG, RRAS, RP11-558F24.2, IP6K3, RPL32P1, NOTCH2NLA, DISC1, CASP1, FGR, RASSF4, MYO1G, UCN2, COL7A1, HSPA12B, SH3BP2, GAPDHP54,
CYBB, DOCK2, NHSL2, SIGLEC7, TREX2, TNNI2, OR1X1P, HLA-DRB1, GIMAP5, RBMS3, CGB1, MEFV, PTPRO, IL16, HCLS1, RIN3, PROK2, AC009950.1, CALHM2, DENND3, PALMD, SLC44A5, SP140L, PTPN6, GAS7,
IRAG2, KRT16P4, APOL3, SLC11A1, NFIA, CCDC144CP, NBPF10, HLA-DMB, DAB2, CD53, FPR1, INPP5D, ATRX, PTPRC, HEG1, HLA-DMA, RASA3, ARHGEF6, AIF1, RASSF2, ZFP91-CNTF, RGS1, HLA-DRA, RP11-260N14.1, CD300A,
TRIM38, SASH3, RCSD1, AOAH, CLEC3B, EVI2B, LY86, CARD6, GNA15, SPHK1, RASGRP4, APBB1IP, TRPM2, TRBV23-1, C3AR1, TXLNB, BCL11B, PRDM1, IGLL4P, CEACAM21, ARHGAP30, SLAMF8, NHERF2, LCP2, TASL,
IL2RB, ZC3H13, CTB-60B18.22, TIPE2, RESF1, KRT16P5, C1orf162, ERG, SEPTIN4, C19orf38, CXCL12, JAML, SVIL, SLAMF6, PRAM1, MNDA, PTPN22, FYB1, ARL11, FGD3, PTPRCAP, CCL14, RP11-96C23.11, CTD-2207O23.3, ZEB1

Transcription factor: HOXD9 (homeobox D9)
